Organism: Homo sapiens
Source: DisGeNET, curated associations
Class: Mental or Behavioral Dysfunction

Associated genes (17):
- APP (amyloid beta precursor protein): score 0.30; CTD; 1 papers
- AVP (arginine vasopressin): score 0.30; CTD; 1 papers
- CSF2 (colony stimulating factor 2): score 0.30; CTD; 1 papers
- GNAI1 (G protein subunit alpha i1): score 0.30; CTD; 1 papers
- GNAI3 (G protein subunit alpha i3): score 0.30; CTD; 1 papers
- GRP (gastrin releasing peptide): score 0.30; CTD; 1 papers
- IL1A (interleukin 1 alpha): score 0.30; CTD; 1 papers
- IL2 (interleukin 2): score 0.30; CTD; 1 papers
- IL6 (interleukin 6): score 0.30; CTD; 1 papers
- NGF (nerve growth factor): score 0.30; CTD; 2 papers
- PDYN (prodynorphin): score 0.30; CTD; 1 papers
- POMC (proopiomelanocortin): score 0.30; CTD; 1 papers
- PREP (prolyl endopeptidase): score 0.30; CTD; 1 papers
- TAC1 (tachykinin precursor 1): score 0.30; CTD; 3 papers
- TRH (thyrotropin releasing hormone): score 0.30; CTD; 3 papers
- SIGMAR1 (sigma receptor chaperone 1): score 0.30; CTD; 1 papers
- HRH3 (histamine receptor H3): score 0.30; CTD; 1 papers

Disease: Temporary Amnesia
UMLS: C0233796
